regulation of tumor necrosis factor-mediated signaling pathway
Mus musculus, Gene Ontology annotations

Any process that modulates the rate or extent of the tumor necrosis factor-mediated signaling pathway. The tumor necrosis factor-mediated signaling pathway is the series of molecular signals generated as a consequence of tumor necrosis factor binding to a cell surface receptor.

Identifier: GO:0010803
Synonyms: regulation of TNF signaling; regulation of TNF-mediated signaling pathway; regulation of tumor necrosis factor-mediated signalling pathway
Parent terms: is a regulation of cytokine-mediated signaling pathway
Regulates: regulates tumor necrosis factor-mediated signaling pathway
Child terms with annotated genes: negative regulation of tumor necrosis factor-mediated signaling pathway (29); positive regulation of tumor necrosis factor-mediated signaling pathway (15)
Aspect: biological process
Evidence codes: IBA biological aspect of ancestor; IDA direct assay; IEA electronic annotation; IGI genetic interaction; IMP mutant phenotype; ISO sequence orthology; ISS sequence or structural similarity

Genes annotated directly (12):
- Cyld (CYLD lysine 63 deubiquitinase): involved in, IDA PMID:28701375; ISO
- Tnfrsf1a (tumor necrosis factor receptor superfamily, member 1a): acts upstream of or within, IGI with Nkiras1, Nkiras2 PMID:25220458
- Usp7 (ubiquitin specific peptidase 7): involved in, ISO
- Spata2 (spermatogenesis associated 2): involved in, IMP PMID:28701375; IBA; IEA; ISO
- Otulin (OTU deubiquitinase with linear linkage specificity): involved in, IMP PMID:27523608; IMP PMID:29950720; IBA; IEA; 1 more
- Sharpin (SHANK-associated RH domain interacting protein): involved in, IMP PMID:21455173; IMP PMID:21455180; ISS; IEA; 1 more
- Nkiras1 (NFKB inhibitor interacting Ras-like protein 1): acts upstream of or within, IGI with Tnfrsf1a, Nkiras2 PMID:25220458
- Nkiras2 (NFKB inhibitor interacting Ras-like protein 2): acts upstream of or within, IGI with Tnfrsf1a, Nkiras1 PMID:25220458
- Pias3 (protein inhibitor of activated STAT 3): acts upstream of or within, IDA PMID:17442941
- Ext1 (exostosin glycosyltransferase 1): acts upstream of or within, IMP PMID:29415886
- Tmc8 (transmembrane channel-like gene family 8): involved in, ISO
- Sphk1 (sphingosine kinase 1): involved in, ISS; ISO; IEA

Genes annotated directly: involved in, IEA; ISO (4):
Hipk1, Pycard, Syk, Trim27

Further genes annotated to more specific terms (44):
- Adam10 (a disintegrin and metallopeptidase domain 10)
- Adam17 (a disintegrin and metallopeptidase domain 17)
- Adipoq (adiponectin, C1Q and collagen domain containing)
- Anxa4 (annexin A4)
- Apoa1 (apolipoprotein A-I)
- Birc7 (baculoviral IAP repeat-containing 7)
- Casp1 (caspase 1)
- Ccdc3 (coiled-coil domain containing 3)
- Cdk5r1 (cyclin dependent kinase 5, regulatory subunit 1)
- Cldn18 (claudin 18)
- Cpne1 (copine I)
- Dicer1 (dicer 1, ribonuclease type III)
- F2rl1 (F2R like trypsin receptor 1)
- Gas6 (growth arrest specific 6)
- Gps2 (G protein pathway suppressor 2)
- H2bc21 (H2B clustered histone 21)
- Hspa1a (heat shock protein family A (Hsp70) member 1A)
- Hspa1b (heat shock protein family A (Hsp70) member 1B)
- Laptm5 (lysosomal-associated protein transmembrane 5)
- Mmp8 (matrix metallopeptidase 8)
- Naip1 (NLR family, apoptosis inhibitory protein 1)
- Naip2 (NLR family, apoptosis inhibitory protein 2)
- Naip5 (NLR family, apoptosis inhibitory protein 5)
- Naip6 (NLR family, apoptosis inhibitory protein 6)
- Naip7 (NLR family, apoptosis inhibitory protein 7)
- Nol3 (nucleolar protein 3 (apoptosis repressor with CARD domain))
- Nr1h4 (nuclear receptor subfamily 1, group H, member 4)
- Nrdc (nardilysin convertase)
- Peli3 (pellino 3)
- Pias4 (protein inhibitor of activated STAT 4)
- Ppp2cb (protein phosphatase 2 (formerly 2A), catalytic subunit, beta isoform)
- Prkn (parkin RBR E3 ubiquitin protein ligase)
- Ptpn2 (protein tyrosine phosphatase, non-receptor type 2)
- Rffl (ring finger and FYVE like domain containing protein)
- Ripk1 (receptor (TNFRSF)-interacting serine-threonine kinase 1)
- Tank (TRAF family member-associated Nf-kappa B activator)
- Tax1bp1 (Tax1 (human T cell leukemia virus type I) binding protein 1)
- Tjp2 (tight junction protein 2)
- Tnfrsf11b (tumor necrosis factor receptor superfamily, member 11b (osteoprotegerin))
- Traf2 (TNF receptor-associated factor 2)
- Traip (TRAF-interacting protein)
- Trim32 (tripartite motif-containing 32)
- Ube2k (ubiquitin-conjugating enzyme E2K)
- Xiap (X-linked inhibitor of apoptosis)
